# SYSTEMIC LUPUS ERYTHEMATOSUS 16

Organism: Homo sapiens
Source: DisGeNET, curated associations
Class: Disease or Syndrome

Associated genes (5):
- DNASE1L3 (deoxyribonuclease 1L3): score 0.50; GENOMICS_ENGLAND, ORPHANET; 1 papers
- C1QA (complement C1q A chain): score 0.30; ORPHANET; 1 papers
- C4A (complement C4A (Chido/Rodgers blood group)): score 0.30; ORPHANET; 1 papers
- DNASE1 (deoxyribonuclease 1): score 0.30; ORPHANET; 1 papers
- PRKCD (protein kinase C delta): score 0.30; ORPHANET; 1 papers

UMLS: C3280742
